Gene list: carbohydrate derivative biosynthetic process
Species: Homo sapiens
Database: Harmonizome dataset GO Biological Process Annotations 2025
Description: The chemical reactions and pathways resulting in the formation of carbohydrate derivative. (Gene Ontology, GO_1901137)
Link: http://amigo.geneontology.org/amigo/term/GO:1901137
Set type: biological process
Association: gene-biological process associations from curated gene annotations
Measurement: association by literature curation

Genes (45):
- A4GNT (alpha-1,4-N-acetylglucosaminyltransferase)
- ALG1 (ALG1 chitobiosyldiphosphodolichol beta-mannosyltransferase)
- ALG10B (ALG10 alpha-1,2-glucosyltransferase B)
- ALG11 (ALG11 alpha-1,2-mannosyltransferase)
- ALG12 (ALG12 alpha-1,6-mannosyltransferase)
- ALG13 (ALG13 UDP-N-acetylglucosaminyltransferase subunit)
- ALG14 (ALG14 UDP-N-acetylglucosaminyltransferase subunit)
- ALG2 (ALG2 alpha-1,3/1,6-mannosyltransferase)
- ALG3 (ALG3 alpha-1,3- mannosyltransferase)
- ALG5 (ALG5 dolichyl-phosphate beta-glucosyltransferase)
- ALG6 (ALG6 alpha-1,3-glucosyltransferase)
- ALG8 (ALG8 alpha-1,3-glucosyltransferase)
- ALG9 (ALG9 alpha-1,2-mannosyltransferase)
- B3GNT5 (UDP-GlcNAc:betaGal beta-1,3-N-acetylglucosaminyltransferase 5)
- B3GNT6 (UDP-GlcNAc:betaGal beta-1,3-N-acetylglucosaminyltransferase 6)
- B4GALT5 (beta-1,4-galactosyltransferase 5)
- DPAGT1 (dolichyl-phosphate N-acetylglucosaminephosphotransferase 1)
- DPM1 (dolichyl-phosphate mannosyltransferase subunit 1, catalytic)
- FUT4 (fucosyltransferase 4)
- FUT9 (fucosyltransferase 9)
- GAL3ST3 (galactose-3-O-sulfotransferase 3)
- GAL3ST4 (galactose-3-O-sulfotransferase 4)
- GBGT1 (globoside alpha-1,3-N-acetylgalactosaminyltransferase 1 (FORS blood group))
- GCNT1 (glucosaminyl (N-acetyl) transferase 1)
- GK (glycerol kinase)
- GK2 (glycerol kinase 2)
- GK3 (glycerol kinase 3)
- GK5 (glycerol kinase 5)
- GOLPH3 (golgi phosphoprotein 3)
- LARGE1 (LARGE xylosyl- and glucuronyltransferase 1)
- MPDU1 (mannose-P-dolichol utilization defect 1)
- RFT1 (RFT1 glycolipid translocator homolog)
- RRM1 (ribonucleotide reductase catalytic subunit M1)
- RRM2 (ribonucleotide reductase regulatory subunit M2)
- RRM2B (ribonucleotide reductase regulatory TP53 inducible subunit M2B)
- SCCPDH (saccharopine dehydrogenase (putative))
- SRD5A3 (steroid 5 alpha-reductase 3)
- ST3GAL2 (ST3 beta-galactoside alpha-2,3-sialyltransferase 2)
- ST3GAL4 (ST3 beta-galactoside alpha-2,3-sialyltransferase 4)
- ST3GAL6 (ST3 beta-galactoside alpha-2,3-sialyltransferase 6)
- ST8SIA6 (ST8 alpha-N-acetyl-neuraminide alpha-2,8-sialyltransferase 6)
- TKT (transketolase)
- TNIP1 (TNFAIP3 interacting protein 1)
- TPI1 (triosephosphate isomerase 1)
- UBL4A (ubiquitin like 4A)
